Lentilactobacillus hilgardii DSM 20176 = ATCC 8290: curated Gene Ontology annotations
Source: UniProt-GOA
Evidence codes: EXP inferred from experiment

L-lactate oxidase activity (molecular function, GO:0120572)
- haox (L-lactate oxidase): enables, EXP PMID:34555022
